Compound: PROFENAMINE
Species: Homo sapiens
Database: DGIdb

Targets (4):
- CBX1 (chromobox 1): DTC
- CHRM1 (cholinergic receptor muscarinic 1): TEND, TdgClinicalTrial
- EHMT2 (euchromatic histone lysine methyltransferase 2): DTC
- HRH1 (histamine receptor H1): TTD
